amyloid-beta formation
Canis lupus familiaris, Gene Ontology annotations

The generation of amyloid-beta by cleavage of the amyloid precursor protein (APP).

Identifier: GO:0034205
Synonyms: beta-amyloid formation; beta-amyloid polypeptide formation from amyloid precursor protein; beta-amyloid polypeptide formation from APP
Parent terms: is a amyloid precursor protein catabolic process; is a amyloid-beta metabolic process
Aspect: biological process
Evidence codes: IBA biological aspect of ancestor; IEA electronic annotation; ISS sequence or structural similarity

Genes annotated directly (3):
- APH1A (aph-1 homolog A, gamma-secretase subunit): involved in, IBA; IEA
- APH1B (aph-1 homolog B, gamma-secretase subunit): involved in, IBA; IEA
- PSEN1 (presenilin 1): involved in, IBA; IEA; ISS

Genes annotated directly: involved in, IEA (5):
- ABCA7 (ATP binding cassette subfamily A member 7)
- APOA1 (apolipoprotein A1)
- NCSTN (nicastrin)
- PSEN2 (presenilin 2)
- PSENEN (presenilin enhancer, gamma-secretase subunit)
